Organism: Homo sapiens
Source: ChEA3 tissue library, lung
Content: genes co-expressed with the factor in samples of this tissue

Co-expressed genes (300):
RARRES2P7, RP11-93L14.1, MAP2K1P1, RP6-191P20.3, CCL7, AC138649.1, FMOD, GS1-124K5.9, PIGUP1, CCL11, CCL8, POLR3DP1, XXBAC-BPG248L24.12, PRPH2, AKR1B1P7, KRT34, AC009133.22, CCL2, PPP1R11P1, RPL12P4, RP11-51L5.3, NAP1L2, CKMT2, MYOC, NFE2L3P1,
RBMX2P5, TMX2-CTNND1, KRTAP1-5, TAB1, CPZ, AC004231.7, RPL4P2, RP11-341D18.6, OCEL1, RP3-437C15.1, RAET1G, RCN3, SBSN, ZNF534, CTAGE10P, EFNA4, XXBAC-BPG181M17.5, PNMA6B, NOP56, RP11-439L8.2, YBX3P1, CRYBB2, RP13-279N23.2, RP11-16L9.1, TEX14BP,
EPDR1, PSG8, HNRNPDP1, CTC-563A5.4, NRBF2P3, XRCC6P3, GAPDHP63, FOSL1P1, AC091633.2, LCE2B, CLIC4P3, CYP51A1P2, TMEM185AP1, RABAC1, THY1, HNRNPA1P61, RPS2P4, GAPDHP55, BCKDHA, MED29, ACTG1P20, RP3-509I19.1, RPSAP1, GAPDHP28, COXFA4L2,
RP11-174O3.1, AC016734.2, TPT1P2, MYL3, SNAP23P1, RPL12P11, AC073310.4, DBIL5P, AC108479.2, TBL2, RP11-577H5.1, IER2, MAIP1, TMEM79, GAPDHP67, RPSAP63, ATP5F1AP7, DIRAS3, MAGEL2, GBP1P1, PSRC1, EIF2S3B, RP11-214N16.2, SSR3, KRTAP1-1,
SMIM43, CCKAR, MTRF1LP2, RP11-524O24.2, AC011295.1, HCFC1R1, RPSAP4, DHRS7B, RP11-510I6.2, TUBG1P, CTSK, RP13-228J13.8, MAPRE3, GAPDHP68, AC037459.4, BRD7P4, EEF1A1P16, RPS4XP14, AC092610.12, EEF1A1P17, RTN2, PSG11, XIRP1, ANKRD53, CERS1,
ELK1, GLI4, MYOZ2, RRAS, FAM43B, ASIC1, RP11-467H10.1, HNRNPA1P58, COX8A, IGSF8, RBM42, ALDH4A1, SLC66A1LP, CLCN1, MAGEE1, PPIB, SLC2A3P2, SHISA4, INO80B-WBP1, FAM131C, MANBAL, SEC63P1, NUCB1, GDF5, TWIST2,
SIL1, HSP90AB4P, RAB11B, MPP2, GAPDHP64, LBP, RP11-178D12.2, HCG4P7, EEF1A1P24, S1PR3, PGDP1, NUTF2P6, COMMD3-BMI1, RPS15, RP11-173G21.1, EBF3, RP11-454H13.1, GJD3, LRRC37A5P, CTD-2575K13.6, MRPL44, UBALD1, RPL36AP13, RPL4, IGFBP6,
Z83313.1, RPS26P11, GAPDHP2, TMEM42, RP11-1021N1.1, RPSAP49, GAPDHP70, NUDT10, RP11-667F9.1, MEF2D, PDGFRB, NRXN2, WDR48, AC000089.3, PIANP, ZNF691, PEX6, KRTAP2-3, XPNPEP2, DIRAS1, PSG9, RP11-404P21.8, METTL13, ELP3, SF3A2,
GNAQP1, RP11-694O4.1, SUPT5H, CTD-2006C1.10, RPS4XP10, GMNC, ABHD14A-ACY1, URAHP, RPL7AP30, GAPDHP46, GAPDHP72, FXYD1, SMNDC1, AC009237.16, TUT1, ANXA2P1, PDCL, SH3GL1P2, GAPDHP61, UPK1A, NOB1, YPEL4, POM121B, ZBTB49, POGLUT2,
TMEM151A, NAT9, PRRT2, TUBB8P6, NAGLU, PPM1J, MRGPRF, FTH1P3, CIAPIN1, TMEM240, ADAMTSL1, WDR20, MAP2K5, RPS11, RAB11AP1, UBQLN4P1, C11orf91, RARG, ZNF35, SIGMAR1, RFNG, RETSAT, PRPS2, AL590763.16, TSSK5P,
YWHAZP6, C5orf15, SLC7A4, ANGPTL2, CRYAB, RP11-73M18.11, GLRB, ZNF777, PCGF2, RP1-317E23.6, ARL3, KAZALD1, RPL15P18, KRT8P12, SLC26A6, LPCAT4, SHC1P2, PEDS1-UBE2V1, ABHD4, PCDHGC4, KLC2, B4GAT1, HGH1, CRTAP, SELENOM,
FAM86KP, PRR13P3, ENOX1, SC22CB-1E7.1, E2F3P1, ZNF425, HSD17B1, MAMLD1, CTD-2583A14.10, MTCO1P15, NTF3, ZNF282, CHCHD3, ATP5MC2, RP11-45M22.4, UNK, G6PC3, SDR39U1, PTPA, RP11-288G3.3, SRGAP2D, SLC25A38, CPLANE2, DORIP1, CTD-2313D3.1

Transcription factor: ARID3C (AT-rich interaction domain 3C)
